Organism: Homo sapiens
Source: Probes & Drugs

Targets (6):
- MAOA (monoamine oxidase A): biochemical pActivity 5.52
- MAOB (monoamine oxidase B): biochemical pActivity 6.1
- PARP1 (poly(ADP-ribose) polymerase 1): biochemical pActivity 5.62
- TMEM201 (transmembrane protein 201): biochemical pActivity 4.46
- TNKS (tankyrase): biochemical pActivity 6.5
- TNKS2 (tankyrase 2): biochemical pActivity 6.5

Compound: NSC-22356
